# RGS2

Organism: Homo sapiens
Source: Enrichr library BioPlex 2017
Set type: proteins that physically interact with the named protein or belong to its complex
Resource: http://bioplex.hms.harvard.edu/

Genes (10):
- STXBP4 (syntaxin binding protein 4)
- STK26 (serine/threonine kinase 26)
- SERPINA10 (serpin family A member 10)
- MIPOL1 (mirror-image polydactyly 1)
- NINL (ninein like)
- TAF2 (TATA-box binding protein associated factor 2)
- METAP2 (methionyl aminopeptidase 2)
- PTPN13 (protein tyrosine phosphatase non-receptor type 13)
- STRIP1 (striatin interacting protein 1)
- KBTBD7 (kelch repeat and BTB domain containing 7)
